# mitochondrion autophagosome adaptor activity

Organism: Xenopus tropicalis
Source: Gene Ontology annotations
Aspect: molecular function
Evidence codes: IBA biological aspect of ancestor

The binding activity of a molecule that brings together a mitochondrial membrane and an autophagosome membrane during mitophagy.

Genes annotated directly (1):
- bnip3 (BCL2/adenovirus E1B 19kDa interacting protein 3): enables, IBA

Identifier: GO:0140580
Synonyms: mitophagy receptor
Parent terms: is a autophagosome-membrane adaptor activity
